GO term: perinuclear endoplasmic reticulum membrane
Species: Drosophila melanogaster
Database: Gene Ontology annotations
Description: The membrane of the perinuclear endoplasmic reticulum, which is the portion of endoplasmic reticulum, the intracellular network of tubules and cisternae, that occurs near the nucleus.
Identifier: GO:1990578
Synonyms: perinuclear ER membrane
Parent terms: is a organelle membrane; part of endoplasmic reticulum membrane; part of perinuclear endoplasmic reticulum
Aspect: cellular component
Evidence codes: IDA direct assay

Genes annotated directly (1):
- PIG-T (Phosphatidylinositol glycan anchor biosynthesis class T): located in, IDA PMID:30266758
